Organism: Mus musculus
Source: miEAA, miRTarBase mature

microRNAs (25):
mmu-miR-3085-3p mmu-miR-1946a mmu-miR-3102-5p mmu-miR-323-5p mmu-miR-1946b mmu-miR-129-2-3p mmu-miR-1896 mmu-miR-292a-5p mmu-miR-290a-5p mmu-miR-339-5p mmu-miR-24-3p mmu-miR-3064-5p mmu-miR-3080-3p mmu-miR-532-5p mmu-miR-546 mmu-miR-3106-5p mmu-miR-10a-5p mmu-miR-3092-3p mmu-miR-10b-5p mmu-miR-129-1-3p mmu-miR-511-5p mmu-miR-709 mmu-miR-1199-5p mmu-miR-706 mmu-miR-298-5p

microRNA set: B4galnt2
